Organism: Xenopus tropicalis
Source: Alliance of Genome Resources disease annotations
Evidence codes: IEA electronic annotation

Associated genes (1):
- mks1: implicated via orthology, IEA based on MKS1 (Hsa)

Disease: Bardet-Biedl syndrome 13
A Bardet-Biedl syndrome that has material basis in compound heterozygous mutation in the MKS1 gene on chromosome 17q22.
Identifier: DOID:0110135
Synonyms: BBS13
Parent terms: is a Bardet-Biedl syndrome
